MYT1 (Homo sapiens): relations recorded in curated interaction databases

MYT1 interacts with AURKA (BioGRID) [PMID 28218735]; CDK1 (IntAct/HPRD) [PMID 9001210]; DISC1 (IntAct) [PMID 31413325]; FHL2 (BioGRID) [PMID 33961781]; HDAC1 (BioGRID) [PMID 15935060]; HDAC2 (IntAct) [PMID 26949739]; HNRNPL (BioGRID) [PMID 28611215]; KDM1A (BioGRID) [PMID 34079125]; NPM1 (IntAct/BioGRID) [PMID 30021884]; PIN1 (BIND/BioGRID) [PMID 9499405, 10504341]; PLK1 (HPRD) [PMID 12738781]; RARA (BioGRID) [PMID 30021884]; RCOR1 (BioGRID) [PMID 33961781]; SIN3B (BioGRID) [PMID 15935060]; TRAF3 (BioGRID) [PMID 22792062].